Organism: Homo sapiens
Source: Harmonizome dataset DisGeNET Gene-Disease Associations
Set type: disease
Association: gene-disease associations curated from genetic association studies
Measurement: genetic association by data aggregation from genome-wide association and other genetic association studies

Genes (10):
- CFC1 (cryptic, EGF-CFC family member 1)
- CFC1B (cryptic, EGF-CFC family member 1B)
- DNMT1 (DNA methyltransferase 1)
- DVL2 (dishevelled segment polarity protein 2)
- HIF1A (hypoxia inducible factor 1 subunit alpha)
- HSPG2 (heparan sulfate proteoglycan 2)
- MED12 (mediator complex subunit 12)
- MED13L (mediator complex subunit 13L)
- MED30 (mediator complex subunit 30)
- TSC1 (TSC complex subunit 1)

Gene list: Discordant Ventriculoarterial Connection
Link: https://www.disgenet.org/browser/0/1/0/C3536741
